Phenotype: moribund
Species: Rattus norvegicus
Database: Rat Genome Database, Mammalian Phenotype annotations
Description: in terminal decline and approaching death; lacking vitality or vigor and becoming unresponsive
Identifier: MP:0013139
Parent terms: is a abnormal survival

Genes whose perturbation gives this phenotype (1):
- Fah (fumarylacetoacetate hydrolase): PMID:27510266
